Progressive microcephaly
Homo sapiens, Enrichr library DisGeNET

Set type: genes associated with a disease
Resource: https://www.disgenet.org

Genes (51):
- COG1 (component of oligomeric golgi complex 1)
- FOXG1 (forkhead box G1)
- RNASEH2A (ribonuclease H2 subunit A)
- SCN8A (sodium voltage-gated channel alpha subunit 8)
- ATP6V1E1 (ATPase H+ transporting V1 subunit E1)
- SPTAN1 (spectrin alpha, non-erythrocytic 1)
- SLC1A4 (solute carrier family 1 member 4)
- SLC25A19 (solute carrier family 25 member 19)
- TOE1 (target of EGR1, exonuclease)
- PNKP (polynucleotide kinase 3'-phosphatase)
- BRAT1 (BRCA1 associated ATM activator 1)
- CDKL5 (cyclin dependent kinase like 5)
- SEPSECS (Sep (O-phosphoserine) tRNA:Sec (selenocysteine) tRNA synthase)
- VPS53 (VPS53 subunit of GARP complex)
- QARS
- ACO2 (aconitase 2)
- RARS2 (arginyl-tRNA synthetase 2, mitochondrial)
- PCLO (piccolo presynaptic cytomatrix protein)
- PTRH2 (peptidyl-tRNA hydrolase 2)
- CCDC88A (coiled-coil and HOOK domain protein 88A)
- TSEN54 (tRNA splicing endonuclease subunit 54)
- PYCR2 (pyrroline-5-carboxylate reductase 2)
- POMK (protein O-mannose kinase)
- SNAP29 (synaptosome associated protein 29)
- TSEN15 (tRNA splicing endonuclease subunit 15)
- ATP6V1A (ATPase H+ transporting V1 subunit A)
- RNF113A (ring finger protein 113A)
- AMPD2 (adenosine monophosphate deaminase 2)
- ZNHIT3 (zinc finger HIT-type containing 3)
- ATP6V0A2 (ATPase H+ transporting V0 subunit a2)
- ASNS (asparagine synthetase (glutamine-hydrolyzing))
- MFSD2A (MFSD2 lysolipid transporter A, lysophospholipid)
- CDC45 (cell division cycle 45)
- CSTB (cystatin B)
- ALG12 (ALG12 alpha-1,6-mannosyltransferase)
- CASK (calcium/calmodulin dependent serine protein kinase)
- SLC2A1 (solute carrier family 2 member 1)
- MECP2 (methyl-CpG binding protein 2)
- SLC25A22 (solute carrier family 25 member 22)
- EFTUD2 (elongation factor Tu GTP binding domain containing 2)
- TSEN2 (tRNA splicing endonuclease subunit 2)
- STAMBP (STAM binding protein)
- ARFGEF2 (ARF guanine nucleotide exchange factor 2)
- PPT1 (palmitoyl-protein thioesterase 1)
- RNASEH2C (ribonuclease H2 subunit C)
- TREX1 (three prime repair exonuclease 1)
- EXOSC3 (exosome component 3)
- PNPO (pyridoxamine 5'-phosphate oxidase)
- MED17 (mediator complex subunit 17)
- CLP1 (cleavage factor polyribonucleotide kinase subunit 1)
- WWOX (WW domain containing oxidoreductase)
